# embryonic lethality before implantation, complete penetrance

Organism: Mus musculus
Source: Mouse Genome Informatics, Mammalian Phenotype annotations of single-gene genotypes

death of all organisms of a given genotype in a population between fertilization and implantation (Mus: E0 to less than E4.5)

Genes whose perturbation gives this phenotype (196):
- A1cf: A1cf<tm1Ddsn>/A1cf<tm1Ddsn> PMID:16055734
- Aatf: Aatf<Gt(pGT1.8geo)3Pgr>/Aatf<Gt(pGT1.8geo)3Pgr> PMID:11071758; Aatf<em1(IMPC)J>/Aatf<em1(IMPC)J>
- Actr3: Actr3<Gt(A009F03)Vau>/Actr3<Gt(A009F03)Vau> PMID:18035060
- Ap1g1 (adaptor protein complex AP-1, gamma 1 subunit): Ap1g1<tm1Schu>/Ap1g1<tm1Schu> PMID:10026148
- Ap2m1: Ap2m1<tm1Ohno>/Ap2m1<tm1Ohno> PMID:16227583
- Ap2s1: Ap2s1<m3Rvt>/Ap2s1<m3Rvt> PMID:29479578
- Arfgef2 (ARF guanine nucleotide exchange factor 2): Arfgef2<Gt(pMS1)16Wen>/Arfgef2<Gt(pMS1)16Wen> PMID:20857375
- Arpc3: Arpc3<Tn(sb-lacZ,GFP)T5.117Jtak>/Arpc3<Tn(sb-lacZ,GFP)T5.117Jtak> PMID:16880528; Arpc3<Tn(sb-lacZ,GFP)T5.117Jtak>/Arpc3<tm1Jtak> PMID:16880528; Arpc3<Gt(XG476)Byg>/Arpc3<Gt(XG476)Byg> PMID:22492726
- Atp2b1: Atp2b1<tm1b(KOMP)Wtsi>/Atp2b1<tm1b(KOMP)Wtsi>
- Atp6v0c: Atp6v0c<tm1Hka>/Atp6v0c<tm1Hka> PMID:10556625
- Aurka: Aurka<tm1.2Tvd>/Aurka<tm1.2Tvd> PMID:19075002
- B3gnt5: B3gnt5<tm1Then>/B3gnt5<tm1Then> PMID:19014510
- Birc5: Birc5<tm1Emc>/Birc5<tm1Emc> PMID:12145814
- Brk1: Brk1<Gt(DC0002)Wtsi>/Brk1<Gt(DC0002)Wtsi> PMID:20861187
- Capn2: Capn2<tm1Pag>/Capn2<tm1Pag> PMID:16433929
- Capn5 (calpain 5): Capn5<tm1Dgen>/Capn5<tm1Dgen>
- Casp8ap2: Casp8ap2<Gt(SGT207T1)Tigm>/Casp8ap2<Gt(SGT207T1)Tigm> PMID:21725362
- Ccnk: Ccnk<Gt(Q016B07)Wrst>/Ccnk<Gt(Q016B07)Wrst> PMID:22012619
- Ccnt2: Ccnt2<Gt(W048F02)Wrst>/Ccnt2<Gt(W048F02)Wrst> PMID:19364821
- Cdc20: Cdc20<tm1.2Mama>/Cdc20<tm1.2Mama> PMID:21156286
- Cdc73: Cdc73<Gt(RRE190)Byg>/Cdc73<Gt(RRE190)Byg> PMID:18212049
- Cdca8: Cdca8<tm1Tatn>/Cdca8<tm1Tatn> PMID:18337066
- Cdh1: Cdh1<tm1Kem>/Cdh1<tm1Kem> PMID:8058792
- Cdk1: Cdk1<Gt(pGT1-3)1Bbd>/Cdk1<Gt(pGT1-3)1Bbd> PMID:17700700; Cdk1<Gt(P009F08)Bbd>/Cdk1<Gt(P009F08)Bbd> PMID:17700700; Cdk1<tm1(Cdk2)Kald>/Cdk1<tm1(Cdk2)Kald> PMID:18787066
- Cdk11b: Cdk11b<tm1Vjk>/Cdk11b<tm1Vjk> PMID:15060143
- Cdk8: Cdk8<GT(RRS314)Byg>/Cdk8<GT(RRS314)Byg> PMID:17620419
- Cdx2: Cdx2<tm1Fbe>/Cdx2<tm1Fbe> PMID:15788452; Cdx2<tm1.2Aral>/Cdx2<tm1Fbe> PMID:22992952
- Chchd3: Chchd3<TgTn(sb-cHS4,Tyr)2503C-1bOve>/Chchd3<TgTn(sb-cHS4,Tyr)2503C-1bOve>
- Chd4: Chd4<Gt(RRO120)Byg>/Chd4<Gt(RRO120)Byg> PMID:26116663
- Chek1: Chek1<tm1Sje>/Chek1<tm1Sje> PMID:10859164
- Clptm1: Clptm1<em1(IMPC)Tcp>/Clptm1<em1(IMPC)Tcp>
- Ctnna1: Ctnna1<Gt(pGT1.8geo)4Pgr>/Ctnna1<Gt(pGT1.8geo)4Pgr> PMID:9023354
- Cttn: Cttn<Gt(RRS284)Byg>/Cttn<Gt(RRS284)Byg> PMID:20004659
- Dcaf13: Dcaf13<em1Hyfn>/Dcaf13<em1Hyfn> PMID:30111536
- Dctn6: Dctn6<em1(IMPC)J>/Dctn6<em1(IMPC)J>
- Ddx10: Ddx10<em1(IMPC)Bay>/Ddx10<em1(IMPC)Bay>
- Ddx18 (DEAD box helicase 18): Ddx18<em1.1Shx>/Ddx18<em1.1Shx> PMID:31914400; Ddx18<em1(IMPC)Bay>/Ddx18<em1(IMPC)Bay>
- Ddx20 (DEAD box helicase 20): Ddx20<tm1Yosa>/Ddx20<tm1Yosa> PMID:18258677
- Dfp: Dfp/Dfp
- Dhx37: Dhx37<em1(IMPC)J>/Dhx37<em1(IMPC)J>
- Dmap1: Dmap1<tm1.2Jrc>/Dmap1<tm1.2Jrc> PMID:21383065
- Dnajc17: Dnajc17<Gt(RRH136)Byg>/Dnajc17<Gt(RRH136)Byg> PMID:20160132
- Dsc3: Dsc3<tm1Pko>/Dsc3<tm1Pko> PMID:16418220
- Dtl: Dtl<tm1Hch>/Dtl<tm1Hch> PMID:17107960
- Ebna1bp2: Ebna1bp2<em1(IMPC)Tcp>/Ebna1bp2<em1(IMPC)Tcp>
- Ect2: Ect2<tm1.2Cjd>/Ect2<tm1.2Cjd> PMID:22701760
- Eif3b: Eif3b<Gt(GT529)Skmz>/Eif3b<Gt(GT529)Skmz> PMID:12038979
- Eif5b: Eif5b<em1(IMPC)J>/Eif5b<em1(IMPC)J>
- Eif6: Eif6<tm1Sbif>/Eif6<tm1Sbif> PMID:18784653
- Emg1: Emg1<tm1Hdin>/Emg1<tm1Hdin> PMID:20858271
- Endog: Endog/D2Wsu81e<tm1Mxu>/Endog/D2Wsu81e<tm1Mxu> PMID:14663139
- Eomes: Eomes<tm1Jrt>/Eomes<tm1Jrt> PMID:15788452
- Ercc2: Ercc2<tm1Jhjh>/Ercc2<tm1Jhjh> PMID:9426063; Ercc2<tm1Jmch>/Ercc2<tm1Jmch> PMID:17020410; Ercc2<tm2Jmch>/Ercc2<tm2Jmch> PMID:17020410
- Esco2: Esco2<tm1.2Ge>/Esco2<tm1.2Ge> PMID:22101327
- Evx1: Evx1<tm1Mrc>/Evx1<tm1Mrc> PMID:7958869
- Exoc1: Exoc1<tm1a(EUCOMM)Hmgu>/Exoc1<tm1a(EUCOMM)Hmgu> PMID:26346620
- Faf1: Faf1<Gt(2C98)Wen>/Faf1<Gt(2C98)Wen> PMID:18303090
- Fasn: Fasn<tm1Schi>/Fasn<tm1Schi> PMID:12738878
- Fbl: Fbl<Gt(pGT1-3)1Jca>/Fbl<Gt(pGT1-3)1Jca> PMID:14612397
- Fbxo5: Fbxo5<tm1Dlim>/Fbxo5<tm1Dlim> PMID:16809773
- Fen1 (flap structure specific endonuclease 1): Fen1<tm1Klng>/Fen1<tm1Klng> PMID:12861020; Fen1<tm1Rak>/Fen1<tm1Rak> PMID:12119409
- G2e3: G2e3<Gt(RRM192)Byg>/G2e3<Gt(RRM192)Byg> PMID:18511420
- Ganab (alpha glucosidase 2 alpha neutral subunit): Ganab<em#Xche>/Ganab<em#Xche> PMID:32550232
- Ggn (gametogenetin): Ggn<tm1Dpj>/Ggn<tm1Dpj> PMID:23451117
- Gli3: Gli3<Xt-4H>/Gli3<Xt-4H> PMID:6062373
- Gmnn: Gmnn<tm1Nyma>/Gmnn<tm1Nyma> PMID:17054725; Gmnn<Gt(XT0615)Wtsi>/Gmnn<Gt(XT0615)Wtsi> PMID:16847348
- Gnl3: Gnl3<tm1Rylt>/Gnl3<tm1Rylt> PMID:17000763; Gnl3<tm2.2Rylt>/Gnl3<tm2.2Rylt> PMID:23798389
- Hmcn1 (hemicentin 1): Hmcn1<tm1Vog>/Hmcn1<tm1Vog> PMID:21215633
- Hnrnpl: Hnrnpl<tm1.2Tmo>/Hnrnpl<tm1.2Tmo> PMID:22523384
- Hsbp1 (heat shock factor binding protein 1): Hsbp1<tm1Miv>/Hsbp1<tm1Miv> PMID:24380799
- Ints1: Ints1<tm1Mnkm>/Ints1<tm1Mnkm> PMID:16807365
- Isy1: Isy1<em1(IMPC)J>/Isy1<em1(IMPC)J>
- Itgb1: Itgb1<tm3Ref>/Itgb1<tm3Ref> PMID:7544313
- Iws1: Iws1<tm1.1Cop>/Iws1<tm1.1Cop> PMID:30208029
- Kansl3: Kansl3<em1(IMPC)J>/Kansl3<em1(IMPC)J> PMID:38769918
- Kit: Kit<W-19H>/Kit<W-19H> PMID:6510711
- Klf5: Klf5<Gt(XB751)Byg>/Klf5<Gt(XB751)Byg> PMID:20980403; Klf5<tm1.1Jwel>/Klf5<tm1.1Jwel> PMID:20980403
- Kmt2a: Kmt2a<tm1Vss>/Kmt2a<tm1Vss> PMID:11536426
- Kmt5a: Kmt5a<tm1.2Dare>/Kmt5a<tm1.2Dare> PMID:19223465
- Lims1: Lims1<tm1Ref>/Lims1<tm1Ref> PMID:15976450; Lims1<tm2Ref>/Lims1<tm2Ref> PMID:15976450
- Ltv1: Ltv1<em1(IMPC)J>/Ltv1<em1(IMPC)J>
- Mapk8ip1 (mitogen-activated protein kinase 8 interacting protein 1): Mapk8ip1<tm1Wae>/Mapk8ip1<tm1Wae> PMID:11390367
- Mcrs1 (microspherule protein 1): Mcrs1<tm1.1(KOMP)Vlcg>/Mcrs1<tm1.1(KOMP)Vlcg> PMID:31671403
- Med20: Med20<em1(IMPC)J>/Med20<em1(IMPC)J> PMID:30571656
- Med21 (mediator complex subunit 21): Med21<tm1Ryng>/Med21<tm1Ryng> PMID:10500093
- Mmachc: Mmachc<Gt(AZ0348)Wtsi>/Mmachc<Gt(AZ0348)Wtsi> PMID:24889031
- Mut1048: Mut1048/Mut1048
- Mut1454: Mut1454/Mut1454
- Mut1556: Mut1556/Mut1556
- Mut778: Mut778/Mut778
- Mut873: Mut873/Mut873
- Mut921: Mut921/Mut921
- Nasp: Nasp<tm1Mgor>/Nasp<tm1Mgor> PMID:16728391
- Nifk: Nifk<em1(IMPC)Mbp>/Nifk<em1(IMPC)Mbp>
- Nop53: Nop53<tm1Asuz>/Nop53<tm1Asuz> PMID:21804542
- Npat (nuclear protein in the AT region): Npat<Mpv20>/Npat<Mpv20> PMID:9199343
- Nup205: Nup205<em1(IMPC)J>/Nup205<em1(IMPC)J>
- Nup214: Nup214<tm1Gcg>/Nup214<tm1Gcg> PMID:8896451
- Odf2: Odf2<Gt(RRO072)Byg>/Odf2<Gt(RRO072)Byg> PMID:17078042
- Orc6: Orc6<em1(IMPC)J>/Orc6<em1(IMPC)J>
- Pcid2: Pcid2<tm1.1Imku>/Pcid2<tm1.1Imku> PMID:24167073
- Pcna: Pcna<tm1.1Mdsc>/Pcna<tm1.1Mdsc> PMID:18854411
- Pcsk1 (proprotein convertase subtilisin/kexin type 1): Pcsk1<tm1Mbi>/Pcsk1<tm1Mbi> PMID:17490633
- Pcyt1a: Pcyt1a<tm1.1Irt>/Pcyt1a<tm1.1Irt> PMID:15798219
- Pdcd2: Pdcd2<tm1Jcs>/Pdcd2<tm1Jcs> PMID:20813103
- Pedc: Pedc/Pedc
- Pes1: Pes1<tm1Sad>/Pes1<tm1Sad> PMID:12237316
- Pfn1: Pfn1<tm1Wit>/Pfn1<tm1Wit> PMID:11274401
- Pikfyve: Pikfyve<tm1.2Ashi>/Pikfyve<tm1.2Ashi> PMID:21349843
- Pla2g3: Pla2g3<tm1Murm>/Pla2g3<tm1Murm> PMID:20424323; Pla2g3<tm1Murm>/Pla2g3<+> PMID:20424323
- Plcb3: Plcb3<tm1Sko>/Plcb3<tm1Sko> PMID:9883896
- Plk1: Plk1<Gt(RRR358)Byg>/Plk1<Gt(RRR358)Byg> PMID:18794363
- Plrg1: Plrg1<tm1Jcbr>/Plrg1<tm1Jcbr> PMID:19307306
- Pnn: Pnn<tm1.2Sps>/Pnn<tm1.2Sps> PMID:17654715
- Pold2: Pold2<tm1.1(KOMP)Vlcg>/Pold2<tm1.1(KOMP)Vlcg> PMID:36528861
- Polr1a: Polr1a<tm1b(EUCOMM)Hmgu>/Polr1a<tm1b(EUCOMM)Hmgu>
- Polr1b: Polr1b<Gt(Ayu8019)Imeg>/Polr1b<Gt(Ayu8019)Imeg> PMID:18023416
- Polr1d (polymerase (RNA) I polypeptide D): Polr1d<em1(IMPC)J>/Polr1d<em1(IMPC)J>
- Polr2b: Polr2b<em1(IMPC)Bay>/Polr2b<em1(IMPC)Bay>
- Polr2j: Polr2j<em1(IMPC)Bay>/Polr2j<em1(IMPC)Bay>
- Pomt2: Pomt2<tm1Sstr>/Pomt2<tm1Sstr> PMID:24297939
- Pop5: Pop5<em1(IMPC)J>/Pop5<em1(IMPC)J>
- Ppm1b: Ppm1b<tm1.1Tamu>/Ppm1b<tm1.1Tamu> PMID:17499977
- Prkra: Prkra<tm1Wsmay>/Prkra<tm1Wsmay> PMID:18634873
- Prpf19 (pre-mRNA processing factor 19): Prpf19<tm1Glri>/Prpf19<tm1Glri> PMID:17283042
- Prpf4b: Prpf4b<em1(IMPC)J>/Prpf4b<em1(IMPC)J>
- Psmc3: Psmc3<tm1Aki>/Psmc3<tm1Aki> PMID:10945464
- Psmc4: Psmc4<tm1Aki>/Psmc4<tm1Aki> PMID:10945464
- Puf60: Puf60<tm1.1Kmtsu>/Puf60<tm1.1Kmtsu> PMID:25671302
- Pum1: Pum1<Gt(XE002)Byg>/Pum1<Gt(XE002)Byg> PMID:25896760
- Racgap1: Racgap1<Gt(pSABetageo)11Huy>/Racgap1<Gt(pSABetageo)11Huy> PMID:11287179
- Rad51: Rad51<tm1Tkm>/Rad51<tm1Tkm> PMID:8692798
- Ranbp2: Ranbp2<tm1.1(KOMP)Vlcg>/Ranbp2<tm1.1(KOMP)Vlcg>
- Rbbp4: Rbbp4<em1(IMPC)Mbp>/Rbbp4<em1(IMPC)Mbp> PMID:32285100
- Rbbp8: Rbbp8<tm1Whl>/Rbbp8<tm1Whl> PMID:15831459
- Rbm19: Rbm19<Gt(XC768)Byg>/Rbm19<Gt(XC768)Byg> PMID:19087264
- Rfx1: Rfx1<Gt(RRO347)Byg>/Rfx1<Gt(RRO347)Byg> PMID:19559676
- Rgs14: Rgs14<tm1Pngr>/Rgs14<tm1Pngr> PMID:15525537
- Rmp64: Nepro<tm1Tets>/Nepro<tm1Tets> PMID:26178919; Nepro<tm1.1Tets>/Nepro<tm1.1Tets> PMID:26178919
- Rnf20: Rnf20<Gt(RRJ249)Byg>/Rnf20<Gt(RRJ249)Byg> PMID:26854224
- Rnpc3: Rnpc3<tm1b(EUCOMM)Wtsi>/Rnpc3<tm1b(EUCOMM)Wtsi> PMID:30254136
- Rpa1 (replication protein A1): Rpa1<tm1Wed>/Rpa1<tm1Wed> PMID:15965476
- Rps19: Rps19<tm1Dahl>/Rps19<tm1Dahl> PMID:15082795
- Rpsa (ribosomal protein SA): Rpsa<tm1Ells>/Rpsa<tm1Ells>
- Rrm1: Rrm1<tm1.1Ofc>/Rrm1<tm1.1Ofc> PMID:26077802
- Ruvbl1 (RuvB-like AAA ATPase 1): Ruvbl1<tm1.2Oxbk>/Ruvbl1<tm1.2Oxbk> PMID:22371176
- Sars1: Sars1<tm1.1(KOMP)Vlcg>/Sars1<tm1.1(KOMP)Vlcg>
- Sbno1: Sbno1<tm1.1Hssk>/Sbno1<tm1.1Hssk> PMID:28401892
- Sec24d (SEC24 homolog D, COPII coat complex component): Sec24d<Gt(RRT226)Byg>/Sec24d<Gt(RRT226)Byg> PMID:23596517
- Sf3b1: Sf3b1<tm1Hko>/Sf3b1<tm1Hko> PMID:15741318
- Sf3b4: Sf3b4<em1Mce>/Sf3b4<em1Mce> PMID:31900962
- Skil: Skil<tm1Sis>/Skil<tm1Sis> PMID:10811619
- Smarca4: Smarca4<tm1Mag>/Smarca4<tm1Mag> PMID:11163203
- Smn1: Smn1<tm1Msd>/Smn1<tm1Msd> PMID:9275227
- Snap23: Snap23<tm1.1Paro>/Snap23<tm1.1Paro> PMID:20118925; Snap23<tm1.1Paro>/Snap23<tm1.1Paro> PMID:21479242
- Snapc2: Snapc2<em1(IMPC)J>/Snapc2<em1(IMPC)J>
- Snrnp200: Snrnp200<TgTn(sb-cHS4,Tyr)2334FOve>/Snrnp200<TgTn(sb-cHS4,Tyr)2334FOve>
- Snrnp70: Snrnp70<em1(IMPC)Bay>/Snrnp70<em1(IMPC)Bay>
- Spout1: Spout1<tm1Mxu>/Spout1<tm1Mxu> PMID:14663139
- Sptb: Sptb<em1(IMPC)J>/Sptb<em1(IMPC)J>
- Srfbp1: Srfbp1<em1(IMPC)J>/Srfbp1<em1(IMPC)J>
- Srsf3: Srsf3<tm1.1Pjln>/Srsf3<tm1.1Pjln> PMID:10469594
- Supt6: Supt6<Gt(fVET5A)Hiir>/Supt6<Gt(fVET5A)Hiir> PMID:26142281
- Taf1a: Taf1a<em1(IMPC)Bay>/Taf1a<em1(IMPC)Bay>
- Taf1c: Taf1c<em1(IMPC)Bay>/Taf1c<em1(IMPC)Bay>
- Taf1d: Taf1d<em1(IMPC)Bay>/Taf1d<em1(IMPC)Bay>
- Taf8: Taf8<Gt(pGT1.8geo)9Pgr>/Taf8<Gt(pGT1.8geo)9Pgr> PMID:11076765
- Tead4: Tead4<tm1Hssk>/Tead4<tm1Hssk> PMID:18083014
- Ticrr: Ticrr<em1(IMPC)Bay>/Ticrr<em1(IMPC)Bay>
- Timm23: Timm23<Gt(W023C08)Wrst>/Timm23<Gt(W023C08)Wrst> PMID:19111522
- Tkt: Tkt<tm1Jpi>/Tkt<tm1Jpi> PMID:12167708
- Tmed10: Tmed10<tm1Mjo>/Tmed10<tm1Mjo> PMID:10660306
- Tmx2: Tmx2<tm1.1(KOMP)Vlcg>/Tmx2<tm1.1(KOMP)Vlcg>
- Top1: Top1<tm1Unc>/Top1<tm1Unc> PMID:8943335
- Topbp1: Topbp1<tm1.1Zqw>/Topbp1<tm1.1Zqw> PMID:23950734
- Tpm3: Tpm3<tm1Pgun>/Tpm3<tm1Pgun> PMID:14993271
- Trrap: Trrap<tm1.1Zqw>/Trrap<tm1.1Zqw> PMID:11544477
- Ttc4: Ttc4<em1(IMPC)Bay>/Ttc4<em1(IMPC)Bay>
- Ttyh1: Ttyh1<tm1Tohe>/Ttyh1<tm1Tohe> PMID:20568244
- Tubg1: Tubg1<tm1Sts>/Tubg1<tm1Sts> PMID:15893303
- Tyr: Tyr<c-25H>/Tyr<c-25H> PMID:521742; Tyr<c-10FR60L>/Tyr<c-10FR60L> PMID:574104; Tyr<c-12FR60Hb>/Tyr<c-12FR60Hb> PMID:574104; 11 more
- U2af2: U2af2<em1(IMPC)J>/U2af2<em1(IMPC)J>
- Ubr3: Ubr3<tm1Ytkw>/Ubr3<tm1Ytkw> PMID:17462990
- Ubtf: Ubtf<tm1.2Tmss>/Ubtf<tm1.2Tmss> PMID:25121932
- Urb1: Urb1<em1Jil>/Urb1<em1Jil> PMID:36890225
- Uros: Uros<tm2Cged>/Uros<tm2Cged>
- Usp17lc: Usp17lc<tm1Khb>/Usp17lc<tm1Khb> PMID:22984479
- Usp36: Usp36<Gt(EUCE00141e03)Hmgu>/Usp36<Gt(EUCE00141e03)Hmgu> PMID:29273634
- Vcp: Vcp<tm1Dts>/Vcp<tm1.1Dts> PMID:17239345; Vcp<tm1.1Dts>/Vcp<tm1.1Dts> PMID:17239345; Vcp<tm1Dts>/Vcp<tm1Dts> PMID:17239345
- Wdr36: Wdr36<tm1Erta>/Wdr36<tm1Erta> PMID:21051332
- Wtip: Wtip<Gt(XH617)Byg>/Wtip<Gt(XH617)Byg> PMID:35862649
- Xab2: Xab2<tm1Tnka>/Xab2<tm1Tnka> PMID:15725628; Xab2<tm2Tnka>/Xab2<tm2Tnka> PMID:15725628
- Zfp335: Zfp335<Tg(Tyr)2359A-4d2Ove>/Zfp335<Tg(Tyr)2359A-4d2Ove>
- Zfp407: Zfp407<em1(IMPC)J>/Zfp407<em1(IMPC)J>
- Zfp622: Zfp622<em1(IMPC)J>/Zfp622<em1(IMPC)J>
- Zfp830: Zfp830<tm2Cota>/Zfp830<tm2.2Cota> PMID:21191184; Zfp830<tm2.2Cota>/Zfp830<tm2.2Cota> PMID:21191184

Identifier: MP:0011094
Synonyms: complete embryonic lethality before implantation
Parent terms: is a embryonic lethality before implantation; is a embryonic lethality prior to organogenesis, complete penetrance
